MMP20 (Homo sapiens): relations recorded in MSigDB transcription factor motif sets

MMP20 has its expression controlled by GTF2A1; GTF2A2; JUN; VSX1.